Gene list: APBB1IP
Species: Homo sapiens
Database: Harmonizome dataset Pathway Commons Protein-Protein Interactions
Description: amyloid beta (A4) precursor protein-binding, family B, member 1 interacting protein.  (NCBI Entrez Gene Database, 54518)
Link: http://www.ncbi.nlm.nih.gov/gene/54518
Set type: interacting protein
Association: protein-protein associations from low-throughput or high-throughput protein-protein interaction data
Measurement: association by data aggregation

Genes (554):
ABCF1 ABCF3 ACIN1 ACTB ACTL6A ACTR1A ACTR2 ADNP AFG2A AFG2B AHNAK ANAPC1 ANLN ANXA7 AP1B1 AP3B1 API5 AQR ARAP1 ARCN1 ARF4 ARF5 ARFGEF2 ARHGEF1 ARHGEF2
ARID1A ATM ATR ATRX AURKA AURKB BABAM1 BAZ1A BCAS2 BCL7C BCLAF1 BLM BRD8 BRIX1 BTAF1 BUB1 BUB1B BUB3 BZW1 BZW2 CAND1 CAPG CAPZA1 CCNB1 CCNT1
CCT2 CCT3 CCT4 CCT5 CCT6A CCT7 CCT8 CDC16 CDC23 CDC27 CDC5L CDC73 CDK1 CDK12 CDK3 CDK9 CDKN2AIP CHD1L CHD3 CHD4 CHD7 CHD8 CHEK1 CHERP CKAP5
CLP1 CNOT1 COPA COPB1 COPB2 COPG1 COPG2 COPS3 COPS5 COPS6 CPNE3 CPSF1 CPSF2 CPSF3 CPSF4 CPSF7 CSE1L CSK CSTF3 CTNNA1 CTTN CUL1 DCTN1 DCTN2 DDX1
DDX17 DDX19A DDX19B DDX21 DDX23 DDX39A DDX39B DDX3X DDX41 DDX42 DDX46 DDX5 DEPDC7 DHX15 DHX8 DHX9 DIAPH1 DIAPH3 DIDO1 DMAP1 DNAJA1 DNAJC13 DNM1L DNM2 DOCK1
DOCK2 DPF2 DRG1 DSP DVL1 DVL2 DVL3 DYNC1H1 DYNC1LI2 EBNA1BP2 EEF1A1 EEFSEC EFTUD2 EHD1 EHD4 EIF2S1 EIF2S2 EIF2S3 EIF3E EIF3G EIF3H EIF3I EIF3L EIF4A1 EIF4A3
EIF4G2 EIF5B ELAVL1 ENAH EPPK1 EPS8L2 ETF1 ETV6 EVL EXOC1 EXOC2 EXOC3 EXOC4 EXOC5 EXOC7 EXOSC10 EXOSC6 FANCI FASN FEN1 FERMT1 FHOD1 FIP1L1 FUBP1 FUS
FYTTD1 G3BP2 GAS7 GATAD2A GATAD2B GCN1 GEMIN4 GNA14 GSDME GSPT1 GTF2I GTF3C1 GTF3C2 GTF3C3 GTF3C4 GTPBP4 GULP1 HBS1L HDAC1 HDAC2 HDLBP HELLS HIP1R HIRA HLTF
HNF1A HNF4A HNRNPA0 HNRNPA1 HNRNPA2B1 HNRNPA3 HNRNPAB HNRNPC HNRNPD HNRNPF HNRNPH1 HNRNPK HNRNPM HNRNPR HNRNPU HRAS HSP90AA1 HSP90AB1 HSP90B1 HSPA12A HSPA5 HSPA8 HSPB1 HSPD1 HTATSF1
IK ILF2 ILF3 ILK INTS1 INTS12 INTS13 INTS3 IPO5 IPO9 IQGAP1 KDM1A KHDRBS1 KIF11 KIF21A KIF27 KIF2C KIF4A KIFBP KMT2D KPNA1 KPNA2 KPNB1 KTI12 LDLRAP1
LIMS1 LMNA LRRC40 LRRC47 LRWD1 LUC7L2 MAD1L1 MAGED2 MAP2K2 MAP2K3 MAP2K7 MATR3 MBD3 MDN1 MED4 METTL13 MLH1 MLKL MORF4L1 MORF4L2 MRE11 MSH2 MSH6 MTA2 MVP
MYH9 MYO15B NACC1 NBN NCAPD2 NCAPG NCAPH NCOR1 NCOR2 NDC80 NDN NELFB NELFCD NFIC NIBAN2 NIPBL NOLC1 NONO NR2C2 NR2F2 NR2F6 NSF NSUN5 NUCLEOLIN NUDC
NUF2 NUP153 NUP155 NUP37 OLA1 ORC2 ORC3 OXSR1 PABPC1 PABPN1 PACSIN1 PACSIN2 PACSIN3 PAK1 PAK4 PARP4 PARVA PARVB PAXIP1 PBRM1 PCBP2 PCF11 PDCD6IP PDLIM7 PELP1
PFKM PFKP PFN1 PHGDH PICALM PIK3R4 PIP4K2A PIP4K2B PIP5K1A PIP5K1B PIP5K1C PKN2 PKP3 PLEC PLK1 PLRG1 PNN POGZ POLD1 POLE POLR1C POLR2A POLR2E PPP1CA PPP2R1A
PPP2R1B PRKAG1 PRKDC PRPF19 PRPF40A PRPF6 PRPF8 PSMC1 PSMC2 PSMC3 PSMC4 PSMC5 PSMC6 PSMD1 PSMD11 PSMD12 PSMD13 PSMD2 PSMD3 PTBP1 PTEN PTK2 PTPN1 PUF60 PUM2
PURA PWP1 RACGAP1 RAD18 RAD21 RAD50 RAE1 RALY RANBP2 RANGAP1 RAP1A RBBP5 RBBP7 RBM10 RBM14 RBM15 RBM17 RBM39 RBM4 RBM45 RBMX RCOR1 RFC2 RFC3 RFC4
RFC5 RIF1 RING1 RIOK1 RNF2 ROCK2 RPL12 RPL13 RPL19 RPL22 RPL23A RPL3 RPL31 RPL36 RPL4 RPL7A RPL8 RPLP0 RPS14 RPS18 RPS19 RPS25 RPS3 RPS6KA4 RPS6KB2
RTCB RUVBL1 RUVBL2 SART1 SCYL2 SEC23B SEC31B SEH1L SEPTIN7 SEPTIN9 SETX SF3A1 SF3A3 SF3B1 SF3B2 SF3B3 SF3B4 SFPQ SHOC2 SHROOM3 SMARCA2 SMARCA5 SMARCAD1 SMARCB1 SMARCC1
SMARCC2 SMARCD1 SMARCE1 SMC1A SMC2 SMC3 SMC4 SMCHD1 SMN2 SND1 SNRNP200 SNRNP40 SNRNP70 SNRPB2 SNRPD3 SNUPN SNW1 SPTAN1 SPTBN1 SQSTM1 SRP19 SRP54 SRP68 SRP72 SRRM1
SRRM2 SRSF1 SRSF11 SRSF2 SRSF3 SRSF5 SRSF6 SRSF7 STAG1 SUGT1 SUPV3L1 SYK SYMPK SYNCRIP TAF1 TAF12 TAF9 TAOK1 TARDBP TBL1XR1 TCP1 THOC1 THOC2 THRAP3 TIAL1
TLN1 TMPO TOX4 TRAP1 TRIM28 TRIP12 TRIP13 TRUB1 TSG101 TTK TUBA3E TUBA4A TUBB TUBB1 TUBB3 TUBB4B TUBG1 TUBGCP2 TUBGCP3 TUFM TWF1 U2AF1 U2AF2 U2SURP UBA5
UBC UBE2M UBE2N UBE2Q1 UBL4A UCHL5 UNC45A UPF1 UPF2 USP39 USP48 VASP VIM VPS33B VRK1 WAPL WDR18 WDR33 WDR5 WIZ XPO6 XRCC6 XRN2 YBX3 YTHDC2
YY1 ZDHHC17 ZNF326 ZNF638
